Organism: Homo sapiens
Source: DGIdb

Targets (29):
- ATAD5 (ATPase family AAA domain containing 5): DTC
- ATXN2 (ataxin 2): DTC
- BLM (BLM RecQ like helicase): DTC
- CASP1 (caspase 1): DTC
- CASP7 (caspase 7): DTC
- DUSP3 (dual specificity phosphatase 3): DTC
- EHMT2 (euchromatic histone lysine methyltransferase 2): DTC
- EYA2 (EYA transcriptional coactivator and phosphatase 2): DTC
- GALK1 (galactokinase 1): DTC
- GAPDH (glyceraldehyde-3-phosphate dehydrogenase): DTC
- GMNN (geminin DNA replication inhibitor): DTC
- HSP90AA1 (heat shock protein 90 alpha family class A member 1): DTC
- HSP90AB1 (heat shock protein 90 alpha family class B member 1): DTC
- HTT (huntingtin): DTC
- IDH1 (isocitrate dehydrogenase (NADP(+)) 1): DTC
- KDM4A (lysine demethylase 4A): DTC
- KDM4C (lysine demethylase 4C): DTC
- KDM4E (lysine demethylase 4E): DTC
- MAPT (microtubule associated protein tau): DTC
- NFE2L2 (NFE2 like bZIP transcription factor 2): DTC
- NPSR1 (neuropeptide S receptor 1): DTC
- POLH (DNA polymerase eta): DTC
- POLI (DNA polymerase iota): DTC
- PTPN22 (protein tyrosine phosphatase non-receptor type 22): DTC
- PTPN7 (protein tyrosine phosphatase non-receptor type 7): DTC
- RAD54L (RAD54 like): DTC
- SMAD3 (SMAD family member 3): DTC
- TP53 (tumor protein p53): DTC
- USP1 (ubiquitin specific peptidase 1): DTC

Compound: GNF-PF-67
